Organism: Bos taurus
Source: Gene Ontology annotations
Aspect: molecular function
Evidence codes: IBA biological aspect of ancestor; IDA direct assay; IEA electronic annotation

Genes annotated directly (1):
- MSRA (methionine sulfoxide reductase A): enables, IDA PMID:8700890; IEA; IBA

GO term: peptide-methionine (S)-S-oxide reductase activity
Catalysis of the reaction: L-methionyl-[protein] + [thioredoxin]-disulfide + H2O = L-methionyl-(S)-S-oxide-[protein] + [thioredoxin]-dithiol.
Identifier: GO:0008113
Synonyms: methionine sulfoxide (protein) reductase activity; peptide-methionine-(S)-S-oxide reductase activity; protein-methionine-S-oxide reductase activity
Parent terms: is a oxidoreductase activity, acting on a sulfur group of donors, disulfide as acceptor; is a catalytic activity, acting on a protein
